Organism: Homo sapiens
Source: UniBind robust binding sites (part 1 of 2)
Method: ChIP-seq peaks with a well-placed motif match, within 1000 bases of a transcription start site; from most of the collection's experiments

Genes with a site, most supported first (3100):
ISG15, AL645608.1, IFI6, ENSG00000237352, JAK1, ENSG00000288804, LOC105378842, STRIP1, LOC105378895, MOV10, ADAR, ENSG00000287839, USF1, RNASEL, ENSG00000290125, IL15RA, IFIT2, IFIT3, IFIT1, CASP7, TRIM21, ENSG00000291144, TRIM44, PLAAT4, RNU6-952P,
CLEC2B, AC092112.1, STAT2, OAS3, PSME1, PSMA3, DGLUCY, SOCS1, ENSG00000262587, LCMT1P1, LCMT1, LCMT1-AS1, XPO6, PSMB10, ENSG00000262810, AC015911.2, DHX58, IFI35, ENSG00000289689, HEXD, SHFL, PRKD2, RSAD2, ENSG00000288986, RBM43,
NMI, NR4A2, IFIH1, GCA, DNPEP, DNPEP-AS1, SP110, SP100, RBCK1, ZNFX1, ZFAS1, SNORD12C, ENSG00000277830, SETD4, MX1, C2CD2, USP18, APOL6, APOL3, APOL2, APOL1, UBA7, FOXP1, ENSG00000270562, PARP9,
DTX3L, PARP14, HERC6, AC093916.1, LSM6, DDX60L, ADAMTS6, ERAP1, ERAP2, ENSG00000197536, ENSG00000283782, C5orf15, PSMG4, CMAHP, BTN3A3, PRDM1, TBC1D32, SLC18B1, NOD1, GTF2I, SAMD9, TRIM56, TMEM140, PARP12, NBN,
PARP10, CD274, RIGI, ACOT7, TNFRSF1B, MIR7846, ADPRS, OMA1, AL035411.3, USP33, PSMA5, GNAI3, ENSG00000290117, MIR4258, ELK4, DUSP10, MIA3, ARID4B, GGPS1, TBCE, LIPA, IFIT5, PCGF5, SLC25A22, COPB1,
UBE2L6, FAM111A, FAM111A-DT, LOC100422399, TMEM179B, AP001160.3, POLA2, ENSG00000285816, AP000944.6, ENSG00000260877, IL18BP, TAPBPL, CD27-AS1, DRAM1, SH2B3, OASL2P, ENSG00000288767, MIR623, RNF31, PSME2, ENSG00000259529, MAX-AS1, ADAM21, SYNJ2BP, SYNJ2BP-COX16,
WARS1, PRMT2IP, UBFD1, EARS2, NLRC5, LOC100420066, ENSG00000277511, GNA13, MFSD11, CYTH1, RNF213, KDSR, KDSR-DT, NFIC, ZNF224, FLT3LG, ENSG00000273189, CMPK2, EIF2AK2, IL1R1, CCNT2, ENSG00000224043, STAT1, SP140L, ENSG00000279964,
OGFR, ENSG00000237945, ENSG00000249209, AGPAT3, ENSG00000227201, CCRL2, CCR5AS, SHISA5, ATXN7, SCAANT1, XRN1, PLSCR1, GNB4, RPL29P34, UBE2D3, ENSG00000246560, SYNPO2, OTUD4, DDX60, IRF2, IRF2-DT, CYP4V2, FLJ38576, ENSG00000248693, RIPK1,
ENSG00000272277, NEDD9, TRIM38, BTN3A2, TAP2, ENSG00000250264, PSMB8-AS1, PSMB8, PSMB9, TAP1, TAPBP, ETV7, ENSG00000224666, SLC17A5, SAMD9L, ZC3HAV1, RNY4, GIMAP2, NUB1, AC011586.1, ENSG00000291308, DNAJA1, APTX, MIRLET7A1HG, STX17,
ENSG00000255145, AL445645.1, PGK1, ATP7A, ENSG00000248503, TNFRSF14, ENSG00000238164, SRRM1, MOB3C, ENSG00000234142, PRRC2C, TOR1AIP1, AL353708.3, SMYD2, ENSG00000227962, TASOR2, DCLRE1C, ENSG00000289972, GSTO1, ACSL5, NSMCE4A, ECHS1, AL360181.4, IFITM3, TRIM34,
ENSG00000254554, RCN1, MDK, SLC15A3, RPS16P6, RSF1, AAMDC, PANX1, ENSG00000257159, NEDD1, ENSG00000256262, OAS1, OAS2, WSB2, POMP, ENSG00000289569, ITM2B, PHF11, PPP2R5E, ENSG00000261242, TMEM229B, B2M, PATL2, GABPB1-IT1, ISG20,
ENSG00000215154, LOC652276, BCO1, PIEZO1, ANKFY1, XAF1, CDK12, STAT5A, STAT5B, PRR11, SKA2, CYB561, EEF2, BST2, BISPR, IL12RB1, IFI30, AC011466.3, ENSG00000235497, ENSG00000286707, SELENOI, ADGRF3, TSGA10, LIPT1, ENSG00000273155,
ENSG00000237380, LINC01825, CASP8, SMARCAL1, ENSG00000235042, PCNA, HELZ2, GTPBP1, ZC3H7B, AL121672.1, IL17RC, ENSG00000288550, BTD, KCNH8, AC104435.2, ZBTB20, AC026341.1, ENSG00000288896, ENSG00000240666, LINC02068, RTP4, SRD5A3-AS1, AFF1, LOC101927259, IL15,
AC099343.4, LRP2BP, TLR3, ANXA2R-AS1, AC008808.2, ARRDC3-AS1, MAT2B, ENSG00000253445, AL357054.4, PHACTR1, H4C2, BTN3A1, H3C10, ZSCAN31, ABHD16A, POU3F2, ASCC3, ENSG00000260000, PSMB1, INHBA, PSMA2, MRPL32, ENSG00000256646, BLVRA, PTPN12,
ENSG00000273571, ENSG00000273596, RPL18P4, LINC-PINT, SSBP1, WEE2-AS1, ENSG00000214106, POLR3D, CPQ, ENSG00000291185, TRIM14, HSDL2, AMER1, AL356317.2, RBM41, ENSG00000101883, NKAPP1, FMR1, FMR1-AS1, ENSG00000274086, RNU5E-1, AL021155.5, TMCO4, RPL11, PIGV,
RPS8, SNORD46, AL592166.1, SNORD55, SSBP3, IFI44, GBP3, GBP1, GBP4, AC099063.4, GBP1P1, CSF1, ENSG00000233730, APH1A, C1orf54, PSMB4, POGZ, HAX1, Z99758.1, Z97198.1, KIAA0040, TMCC2, CR1L, CD46P1, BROX,
AIDA, LINC02774, ZBTB18, ENSG00000289055, GDI2, AL596094.1, ARL5B, CUL2, AL133551.1, GHITM, SLC25A28, TRIM22, ENSG00000291143, MIR6073, PRRG4, CAPRIN1, FNBP4, WDR74, BATF2, CFL1, CASP4, CASP1, MAGOHB, ETV6, SOX5,
FKBP11, SPRYD4, ENSG00000258077, PLXNC1, AC073655.3, ENSG00000256128, DGKH, FNDC3A, AL161421.1, STK24, ENSG00000224418, BAZ1A-AS1, LINC02328, IFI27, CCNK, SETD3, EXOC3L4, TRIM69, VPS13C, ENSG00000259251, STOML1, PML, PSMA4, RPS17, ENSG00000278013,
ENSG00000284803, ENSG00000291212, ZNF710, MGRN1, ENSG00000261471, ZBTB4, ENSG00000181222, AC007923.4, ENSG00000265794, PSMB3, NR1D1, ENSG00000279602, AC018521.7, AC015923.1, ENSG00000267737, LGALS3BP, TGIF1, L3MBTL4, CHMP1B, AP001269.4, WDR7, TXNL1, PMAIP1, AC040896.1, ENSG00000290068,
CALR, GATAD2A, BBC3, ZNF583, FLJ33534, CIMIP5, Y_RNA, AC009413.2, BCL11A, VPS54, DYSF, ACTR3, AC110769.2, LY75, LY75-CD302, CIRSR, SCRN3, NABP1, ENSG00000288900, CFLAR, AL050403.2, BCL2L1, ABALON, RALY, RALY-AS1,
CHD6, SLC12A5, STX16, LOC105372738, AP000254.2, RCAN1, DYRK1A, PDXK, CABIN1, RPL7P52, ENSG00000235159, ENSG00000289044, MYD88, SCN11A, NXPE3, NFKBIZ, SLC12A8, ENSG00000229048, NUDT16, NUDT16-DT, AL136537.1, LINC01258, SCARB2, FAM47E, MRPL1,
HNRNPD, ENSG00000272677, HERC5, LINC02615, SMARCA5, ENSG00000251131, MCCC2, SCAMP1, SCAMP1-AS1, LHFPL2, NR3C1, ENSG00000288737, ENSG00000230438, TFAP2A, ZNF204P, H4C13, H3C11, ENSG00000204709, HLA-H, ENSG00000230521, ENSG00000227262, HLA-K, DDX39B, DDX39B-AS1, FGD2,
SYNCRIP, NCOA7, AKAP7, RAET1E, AC092428.1, AP5Z1, HDAC9, TOMM7, ENSG00000286703, CPVL, YWHAG, ZKSCAN1, ENSG00000276100, ENSG00000286171, AC073140.2, MTUS1, NKX3-1, PPP2R2A, IDO1, AC007991.2, LINC03018, CRISPLD1, IL7, ENSG00000285744, LRRCC1,
ZFPM2, EFR3A, GSDMD, LOC100310756, KANK1, CHMP5, BAG1, TLE4, FAM120AOS, TDRD7, AL512590.3, ERP44, INVS, RPL35, ARPC5L, GEMIN8, GRIPAP1, HDX, DIAPH2-AS1, XIAP, ENSG00000237025, LINC00278, C1orf159, SLC2A5, SPSB1,
RNU5E-4P, SZRD1, IL22RA1, RCAN3AS, SLC9A1, TRAPPC3, MAP7D1, MEAF6, JUN, NRAS, SEC22B, RNVU1-31, RNVU1-7, PRPF3, MCL1, SNX27, S100A10, DENND4B, ENSG00000289935, RPS27, ENTREP3, AIM2, MPC2, DCAF6, AL022100.2,
CD34, TRAF5, TMEM63A, H2AC25, H2BC26, KMO, ENSG00000232807, LINC02642, OPTN, ENSG00000228667, ACBD5, AL160291.1, ZNF438, CREM, PPA1, ENSG00000289592, NUDT13, ENSG00000226659, GBF1, TAF5, NEURL1-AS1, PWWP2B, ENSG00000224758, IFITM1, HBD,
FANCF, METTL15, AP000781.1, MRPL16, TUT1, ENSG00000255508, INTS5, BSCL2, NEAT1, KDM2A, ACY3, NDUFC2, NDUFC2-KCTD14, MAML2, CASP4LP, C11orf65, DIXDC1, MIR100HG, AKAP3, NDUFA9, ENSG00000255639, IFFO1, DUSP16, GPRC5D-AS1, ENSG00000276058,
CPNE8, LOC100419293, SCAF11, RPAP3, ENSG00000257433, KMT2D, TMBIM6, GLIPR1, KRR1, TMTC2, AC091214.1, ALDH1L2, WASHC4, AC079174.1, RPLP0, PXN-AS1, LOC124903037, N4BP2L2, SPART-AS1, SPART, EPSTI1, PCDH9, LMO7, ENSG00000280734, RAB20,
ING1, PRECSIT, ENSG00000229723, CHD8, SNX6, BAZ1A, MIA2, ARF6, RHOJ, ENSG00000258668, LINC02321, WDR25, DYNC1H1, MIR203A, MIR203B, ENSG00000262560, ZWILCH, RPL4, AC009269.3, BCL2A1, ZFAND6, TM2D3, ENSG00000289028, MIR548H2, TMEM219,
PRR14, MIR762HG, MIR4519, KARS1, ENSG00000166848, COTL1, ENSG00000205018, ENSG00000261226, PSMB6, EIF5A, SCO1, ADPRM, AC010761.5, NF1, SLFN12, MLLT6, LASP1, MIEN1, ATP6V0A1, LOC124904138, WHSC1L2P, ATXN7L3, AC015936.2, HEXIM1, AC142472.1,
ENSG00000262879, KPNB1, CALCOCO2, TRIM25, AC015912.3, MRPS23, AC015813.1, ENSG00000290039, DDX5, CEP95, RPL38, SOCS3, SOCS3-DT, SLC38A10, AC110285.5, ACTG1, MIR320C1, ENSG00000264193, DTNA, RMP24, ENSG00000278986, ME2, TCF4, CNDP2, CIRBP,
GNA15-DT, APBA3, MRPL54, DDA1, PDCD2L, RPL28, ZNF524, FIZ1, ZNF581, ERVK3-1, RPS7, LOC124907726, MIR3681HG, ENSG00000290030, RDH14, AC092839.2, PNPT1, VAMP5, POLR1B, RNU4ATAC, ENSG00000265451, ORC4, MBD5, SP5, LINC01124,
IFT70B, ZC3H15, LINC01090, AC005540.1, SLC39A10, GTF3C3, FASTKD2, MDH1B, ENSG00000233143, MRPL44, ENSG00000289157, SNORD82, NSFL1C, LINC00652, LCDR, AL359555.2, ADA, DPM1, MOCS3, CASS4, AL357033.3, ENSG00000244676, MRPL39, CBR3, CBR3-AS1,
ENSG00000288593, ENSG00000227710, AP000355.1, RNU6-1128P, Z82244.1, APOBEC3C, ENSG00000284554, APOBEC3F, CCDC134, RBSN, ENSG00000289750, AZI2, ZCWPW2, ENSG00000283563, C3orf86P, KIF9, KLHL18, ENSG00000280173, MAP4, RPL29, THOC7, NSUN3, DHFR2, ZBTB11, ZBTB11-AS1,
USF3, GOLGB1, ENSG00000288868, MRPL3, LOC105374114, SERP1, EIF2A, MBNL1-AS1, CCNL1, TNFSF10, ALG3, EEF1AKMT4, EEF1AKMT4-ECE2, LPP, LPP-AS2, XXYLT1-AS2, RN7SL36P, SLBP, TBC1D14, ACOX3, TRMT44, DHX15, CCDC149, PI4K2B, ATP10D,
ENSG00000286294, IGFBP7, AC111197.1, UBA6, UBA6-DT, RUFY3, ANKRD17, ANKRD17-DT, G3BP2, USO1, GSTCD, INTS12, ARLN, AC106865.2, CTSO, TMA16, SLC12A7, RAD1, BRIX1, ENSG00000177738, NIM1K, GPBP1, ZSWIM6, ENSG00000288936, GCNT4,
ARSB, SSBP2, NR2F1, GPR150, LNPEP, AC009126.1, ATG12, AP3S1, ARL14EPL, FGF1, RBM27, RBM27-POU4F3, SYNPO-AS2, SAP30L, SAP30L-AS1, RARS1, LINC01962, ENSG00000250222, RACK1, SNORD95, LINC01011, AL138885.2, AL138885.3, E2F3, ENSG00000289981,
C6orf62, H3C4, ENSG00000290055, HLA-F, ENSG00000225864, HLA-A, ENSG00000227766, TRIM26, GTF2H4, ENSG00000288473, HLA-C, ENSG00000288813, HLA-B, ENSG00000271581, SNORD84, CFB, VPS52, RPS18, ENSG00000196114, ZNF76, CMTR1, CDC50A, TMEM30A-DT, SNX3, ENSG00000286562,
FOXO3, DDO, LAMA2, MIR548AJ1, IL20RA, ENSG00000288551, GINM1, PSMG3, TNRC18, ENSG00000290091, CYCS, SPMIP4, ENSG00000243766, ENSG00000277469, ENSG00000278708, CHN2, ZNRF2, GLI3, MIR4657, HIP1, GSAP, ENSG00000273341, PHTF2, TMEM60, CCDC71L,
ENSG00000004866, CADPS2, IRF5, TRBV11-1, ENSG00000231397, ENSG00000253257, AC100861.2, KIF13B, LINC02984, SLCO5A1, SLCO5A1-AS1, LY96, HNF4G, AC009686.1, ENSG00000253320, ANGPT1, NUDCD1, ENY2, TRIB1, LRATD2, ENSG00000253438, LY6K, SMARCA2, AL137071.1, PDCD1LG2,
NFIB, AL442638.1, CDKN2A, CDKN2B-AS1, AL449423.1, GALT, ENSG00000258728, SPTLC1, NR4A3, AL359636.1, RN7SL30P, PTPA, AL161785.2, NTNG2, PMPCA, ENTR1, TCEANC, CDKL5, TAB3, BCOR, KDM6A, PABIR3, ATP11C, MRPL20, NADK,
PRDM16, PLEKHG5, KLHL21, LZIC, NMNAT1, AL357140.2, PEX14, MIIP, RNU1-2, ENSG00000240490, ENSG00000226664, ENSG00000271428, AL109936.2, RHCE, MACO1, PDIK1L, CEP85, PPP1R8, ENSG00000286433, EYA3, SESN2, PHACTR4, RCC1, SNHG3, TAF12,
AL360012.1, RNU11, AL136115.2, MARCKSL1, ENSG00000278997, CSMD2, ZMYM6, ZMYM1, ENSG00000271741, STK40, ZC3H12A, LITATS1, MIR6732, MACF1, PABPC4, NFYC, FOXJ3, MED8, SZT2, ST3GAL3, ENSG00000236200, TOE1, MUTYH, PRDX1, AKR1A1,
NASP, ENSG00000289407, GPBP1L1, TMEM69, LRRC41, UQCRH, TAL1, STIL, AC099677.4, CZIB, CZIB-DT, YIPF1, TCEANC2, TMEM59, MIR4781, AL360295.1, ENSG00000290013, HSD52, NFIA, TM2D1, USP1, ITGB3BP, EFCAB7, NEGR1, AL513166.1,
ENSG00000224493, DNAJB4, AC103591.3, CTBS, ENSG00000284882, AC092807.3, RNA5SP51, ENSG00000237959, GTF2B, GBP6, ZNF644, MTF2, DR1, ENSG00000223745, MIR760, GCLM, F3, ENSG00000288736, SNX7, SLC71A1, ENSG00000288826, SLC30A7, COL11A1, AL356488.2, SCARNA2,
LINC01397, RBM15, RBM15-AS1, TMIGD3, ADORA3, DDX20, LOC101928718, SYCP1, ENSG00000226973, ENSG00000177173, CD58, IGSF3, ENSG00000203855, RNVU1-14, AC245014.3, HJV, ENSG00000230832, RNVU1-8, PRKAB2, ENSG00000180867, AC242426.2, H2AC20, H2BC21, ANP32E, RNU2-17P,
RN7SL473P, LOC107985203, CTSS, SETDB1, LYSMD1, ENSG00000163156, ZNF687, ZNF687-AS1, AL391335.1, RIIAD1, S100A8, UBAP2L, LTAP1, IL6R-AS1, PYGO2, ENSG00000271380, FDPS, KHDC4, BCAN-AS2, PRCC, ETV3L, LOC107985211, MNDA, IFI16, SLAMF8,
TAGLN2, COPA, NCSTN, AL121985.1, SLAMF7, ENSG00000289121, KLHDC9, DEDD, SDHC, HSPA6, UHMK1, RCSD1, AL031733.2, ATP1B1, ENSG00000230630, KLHL20, ENSG00000231378, RABGAP1L, CEP350, AL353708.1, ENSG00000270711, IER5, ENSG00000289589, ENSG00000289573, LINC01686,
NCF2, TPR, ODR4, KCNT2, ENSG00000228530, PPP1R12B, CDK18, ENSG00000236942, AL713965.1, RHEX, ENSG00000285417, AC244034.2, EIF2D, LAMB3, HSD11B1, ENSG00000288738, ENSG00000233626, PPP2R5A, ATF3, PROX1, PROX1-AS1, RRP15, ENSG00000289142, AL359979.1, FBXO28,
PSEN2, ENSG00000288674, GALNT2, DISC1, ENSG00000289057, AL160408.2, ENSG00000228044, LINC01132, ENSG00000289377, ENSG00000286263, LNCATV, RBM34, ENSG00000289114, ENSG00000229291, EDARADD, MIR4677, AL645465.1, DRC8, ZNF669, ENSG00000286747, NLRP3, PGBD2, ENSG00000229672, RNU6-163P, AL355303.1,
ENSG00000289934, PRKCQ, PRKCQ-AS1, CELF2, CAMK1D, ENSG00000289266, TRDMT1, LINC02643, ENSG00000279631, KIAA1217, ARHGAP21, APBB1IP, ENSG00000285737, KIF5B, EPC1, EPC1-AS1, ENSG00000233825, CCDC7, ENSG00000286409, AL392046.1, ZNF33B, LOC105378268, BMS1, CXCL12, NCOA4,
CSTF2T, UBE2D1, ARID5B, SLC25A16, SAR1A, MICU1, MCU, AL512656.1, BMS1P4-AGAP5, GLUD1P3, BMS1P4, ENSG00000290737, SEC24C, LOC124902453, CHCHD1, ENSG00000288823, CAMK2G, VCL, ZNF503-AS1, COX6CP15, LIPN, HTR7, ANKRD1, CPEB3, MARCHF5,
ZNF518A, RRP12, AL355490.2, ANKRD2, COX15, CUTC, ENSG00000285932, DNMBP-AS1, CWF19L1, OGA, KCNIP2-AS1, NFKB2, ENSG00000228657, RNU6-1231P, AL157786.1, ENSG00000233547, EIF3A, ENSG00000289126, RGS10, MCMBP, ATE1, ENSG00000226864, BUB3, PTPRE, LRRC27,
STK32C, ENSG00000289568, SIGIRR, PHRF1, IRF7, RPLP2, TRIM5, TRIM66, RPL27A, DENND5A, IPO7, ENSG00000289518, ENSG00000289919, GALNT18, ENSG00000240454, PSMA1, ENSG00000256206, TSG101, ENSG00000289499, KIF18A, WT1, CD59, ENSG00000284969, LMO2, ENSG00000220204,
CD44-DT, SLC1A2-AS1, TTC17, AC087276.2, AC068205.2, ENSG00000246250, ALKBH3-AS1, AC087521.3, TSPAN18-AS1, PHF21A, NR1H3, ACP2, PSMC3, AGBL2, CNOT12, MS4A7, MS4A14, CPSF7, SDHAF2, ENSG00000256591, NXF1, FKBP2, LOC114841035, GPR137, PRDX5,
TRMT112, LINC02724, EHD1, ENSG00000278050, ENSG00000278144, ENSG00000289259, ENSG00000289883, ENSG00000290061, MALAT1, TALAM1, ENSG00000290026, RELA, BANF1, EIF1AD, B4GAT1, B4GAT1-DT, PC, RHOD, POLD4, GSTP1, KMT5B, IGHMBP2, MRPL21, CCND1, FCHSD2,
P2RY6, OR2AT4, ENSG00000284722, RPS3, SNORD15A, ENSG00000255326, LINC02757, LINC02728, PCF11, ME3, LINC02756, PIWIL4, CWC15, KDM4D, LOC107984377, BIRC3, BIRC2, ENSG00000288833, TMEM123, DCUN1D5, CARD16, ENSG00000289383, ATM, ENSG00000270423, ENSG00000289465,
ZC3H12C, TIMM8B, SDHD, ENSG00000255292, RBM7, C11orf71, ENSG00000255663, LOC124902825, JAML, AP001267.4, DDX6, AP004609.3, ENSG00000254621, SORL1, AP001977.1, LINC02727, SLC37A2, TMEM218, ENSG00000149557, ENSG00000289936, FLI1, APLP2, JAM3, SLC6A12, NINJ2,
NINJ2-AS1, RNU4ATAC16P, CACNA2D4, LOC124902860, LTBR, ENSG00000276718, ING4, AC125494.1, LAG3, TPI1, ATN1, EMG1, PHB2, ENSG00000290146, C1R, CD163, SLC2A14, ENSG00000290484, ZNF705A, ENSG00000288954, OLR1, KLRK1-AS1, BCL2L14, LRP6, APOLD1,
AC008115.1, DDX47, EMP1, PTPRO, ENSG00000256287, LINC00477, ENSG00000256852, RN7SL38P, DNAI7, ETFRF1, FAM133GP, RASSF8, RASSF8-AS1, AC022509.4, TM7SF3, AC012150.1, CAPRIN2, LINC00941, AC010198.1, ENSG00000256159, IFITM3P2, ENSG00000252204, ENSG00000256372, ENSG00000255760, SYT10,
SLC38A2, SLC38A2-AS1, AMIGO2, AC008083.2, RAPGEF3, SLC48A1, HDAC7, CCDC184, RND1, RHEBL1, LIMA1, EIF4B, MYG1, HOXC9, HOXC-AS2, ENSG00000289854, GPR84, RPL41, RBMS2, NACA, ENSG00000257953, LINC03235, LOC101927608, MIRLET7I, LINC01465,
AC048341.2, RXYLT1, ENSG00000256293, TBK1, AC135279.4, ENSG00000251301, MDM2, AC025423.1, ENSG00000257336, CPM, LYZ, DUSP6, AC009522.1, ENSG00000257725, BTG1, ENSG00000245904, ENSG00000257345, AC138123.1, CEP83, CEP83-DT, NR2C1, TMPO, TMPO-AS1, ACTR6, ENSG00000202249

Transcription factor: IRF1 (interferon regulatory factor 1)
